Relations of Homo sapiens TIPIN in curated interaction databases, through Pathway Commons

TIPIN interacts with APP (BioGRID) [PMID 21832049]; ATR (BioGRID) [PMID 20233725]; ATRIP (BioGRID) [PMID 20233725]; BRD4 (IntAct) [PMID 22761572]; CDC45 (BioGRID) [PMID 33961781]; CLSPN (BioGRID) [PMID 20233725, 35048968]; CYP2J2 (BioGRID) [PMID 33961781]; DONSON (BioGRID) [PMID 28191891]; GINS1 (IntAct/BioGRID) [PMID 26186194, 28514442, 33961781]; GINS3 (IntAct/BioGRID) [PMID 26186194, 28514442, 33961781]; GINS4 (IntAct/BioGRID) [PMID 26186194, 28514442, 33961781]; GSC2 (IntAct/BioGRID) [PMID 32296183]; H2AC4 (BioGRID) [PMID 33961781]; H2AC8 (BioGRID) [PMID 33961781]; H2BC26 (BioGRID) [PMID 33961781]; MCM2 (BioGRID) [PMID 26186194, 33961781]; MCM3 (IntAct/BioGRID) [PMID 26186194, 28514442]; MCM6 (IntAct/DIP) [PMID 17116885]; MCM7 (IntAct/DIP/BioGRID) [PMID 17116885, 26186194, 33961781]; PRDX1 (BioGRID) [PMID 17141802]; PRIMPOL (IntAct/BioGRID) [PMID 24126761]; RECQL4 (BioGRID) [PMID 19696745, 29229926]; RPA1 (IntAct/BioGRID) [PMID 17296725, 20233725, 20679368, 24126761]; RPA2 (IntAct/BioGRID) [PMID 20679368, 24126761, 24910198]; RPA3 (IntAct/BioGRID) [PMID 24126761].
TIPIN interacts with S100P (BioGRID) [PMID 33961781]; SPRED1 (IntAct) [PMID 32814053]; SSRP1 (BioGRID) [PMID 35271311]; SUPT16H (IntAct/BioGRID) [PMID 26186194, 28514442]; TCEAL1 (IntAct/BioGRID) [PMID 19615732]; TEX11 (IntAct/BioGRID) [PMID 25416956]; TIMELESS (IntAct/DIP/BioGRID/HPRD) [PMID 12875843, 17102137, 17116885, 17296725, 20233725, 21573113 and 4 more]; WDHD1 (BioGRID) [PMID 26082189].
TIPIN is in a complex with TIMELESS (IntAct) [PMID 14681455, 32705708, 36151374].